# ZNF276

Organism: Homo sapiens
Source: miEAA, NPInter mature

microRNAs (30):
- hsa-miR-93-3p
- hsa-miR-1226-3p
- hsa-miR-520g-3p
- hsa-miR-519d-3p
- hsa-miR-106b-3p
- hsa-miR-16-2-3p
- hsa-miR-20a-3p
- hsa-miR-548n
- hsa-miR-526b-3p
- hsa-miR-520h
- hsa-miR-20b-3p
- hsa-miR-18a-3p
- hsa-miR-17-3p
- hsa-miR-106a-3p
- hsa-miR-548t-5p
- hsa-miR-18b-3p
- hsa-miR-2110
- hsa-miR-623
- hsa-miR-584-5p
- hsa-miR-15b-3p
- hsa-miR-3153
- hsa-miR-556-3p
- hsa-miR-370-3p
- hsa-miR-149-3p
- hsa-miR-1260a
- hsa-miR-1238-3p
- hsa-miR-2861
- hsa-miR-944
- hsa-miR-4279
- hsa-miR-491-3p
